Organism: Sus scrofa
Source: Gene Ontology annotations
Aspect: molecular function
Evidence codes: IEA electronic annotation; ISS sequence or structural similarity

Genes annotated directly (1):
- ENPP6 (ectonucleotide pyrophosphatase/phosphodiesterase 6): enables, IEA; ISS

GO term: glycerophosphocholine cholinephosphodiesterase activity
Catalysis of the reaction: sn-glycero-3-phosphocholine + H2O = choline phosphate + glycerol + H+.
Identifier: GO:0047390
Parent terms: is a phosphoric diester hydrolase activity
